Organism: Homo sapiens
Source: Harmonizome dataset CCLE Cell Line Gene CNV Profiles
Set type: cell line
Association: gene-cell line associations by copy number variation of gene across cell lines
Measurement: copy number variation by microarray

High copy number (10):
- PBX1 (PBX homeobox 1)
- IGSF11 (immunoglobulin superfamily member 11)
- SERP2 (stress associated endoplasmic reticulum protein family member 2)
- TSC22D1 (TSC22 domain family member 1)
- SLC25A45 (solute carrier family 25 member 45)
- TIGD3 (tigger transposable element derived 3)
- DPF2 (double PHD fingers 2)
- CDC42EP2 (CDC42 effector protein 2)
- POLA2 (DNA polymerase alpha 2, accessory subunit)
- FRMD8 (FERM domain containing 8)

Low copy number (66):
- TP53BP2 (tumor protein p53 binding protein 2)
- ARHGAP23 (Rho GTPase activating protein 23)
- RPL32P3 (ribosomal protein L32 pseudogene 3)
- EFCAB12 (EF-hand calcium binding domain 12)
- VRK2 (VRK serine/threonine kinase 2)
- GCM2 (GCM transcription factor 2)
- ACER3 (alkaline ceramidase 3)
- CFHR5 (complement factor H related 5)
- RIT2 (Ras like without CAAX 2)
- KCNJ15 (potassium inwardly rectifying channel subfamily J member 15)
- TMOD3 (tropomodulin 3)
- TOGARAM1 (TOG array regulator of axonemal microtubules 1)
- PDZRN4 (PDZ domain containing ring finger 4)
- NIFK-AS1 (NIFK antisense RNA 1)
- C9 (complement C9)
- INSL3 (insulin like 3)
- B3GNT3 (UDP-GlcNAc:betaGal beta-1,3-N-acetylglucosaminyltransferase 3)
- LINC00486 (long independently transcribed non-coding RNA 486)
- MIR4789 (microRNA 4789)
- SMYD3 (SET and MYND domain containing 3)
- MARK1 (microtubule affinity regulating kinase 1)
- ARRDC1-AS1 (ARRDC1 antisense RNA 1)
- ARRDC1 (arrestin domain containing 1)
- ACTN2 (actinin alpha 2)
- EREG (epiregulin)
- HSP90AB4P (heat shock protein 90 alpha family class B member 4, pseudogene)
- TSPAN18 (tetraspanin 18)
- PALLD (palladin, cytoskeletal associated protein)
- MIR4767 (microRNA 4767)
- FHIT (fragile histidine triad diadenosine triphosphatase)
- FBXO31 (F-box protein 31)
- SEMA6D (semaphorin 6D)
- TTLL11 (tubulin tyrosine ligase like 11)
- EHMT1 (euchromatic histone lysine methyltransferase 1)
- FBXL7 (F-box and leucine rich repeat protein 7)
- MYOF (myoferlin)
- TTC28 (tetratricopeptide repeat domain 28)
- KRT24 (keratin 24)
- VAT1L (vesicle amine transport 1 like)
- HADH (hydroxyacyl-CoA dehydrogenase)
- KRT8 (keratin 8)
- LINC00261 (long independently transcribed non-coding RNA 261)
- LINC00299 (long independently transcribed non-coding RNA 299)
- ADAM10 (ADAM metallopeptidase domain 10)
- CTSE (cathepsin E)
- BCL2 (BCL2 apoptosis regulator)
- CLIC5 (CLIC family member 5)
- VCAN (versican)
- LINC00607 (long independently transcribed non-coding RNA 607)
- DAB2IP (DAB2 interacting protein)
- SNAR-H (small NF90 (ILF3) associated RNA H)
- FOXA2 (forkhead box A2)
- TAF4 (TATA-box binding protein associated factor 4)
- COL28A1 (collagen type XXVIII alpha 1 chain)
- INSM1 (INSM transcriptional repressor 1)
- PCGF5 (polycomb group ring finger 5)
- ADGRV1 (adhesion G protein-coupled receptor V1)
- RALGAPA2 (Ral GTPase activating protein catalytic subunit alpha 2)
- LRFN2 (leucine rich repeat and fibronectin type III domain containing 2)
- MAST4 (microtubule associated serine/threonine kinase family member 4)
- RBM25 (RNA binding motif protein 25)
- CFAP61 (cilia and flagella associated protein 61)
- PUDP (pseudouridine 5'-phosphatase)
- LRRTM4 (leucine rich repeat transmembrane neuronal 4)
- GALC (galactosylceramidase)
- UBE2Q2P16 (UBE2Q2 pseudogene 16)

Gene list: SW48
